TMEM53 (Homo sapiens): relations recorded in MSigDB transcription factor motif sets

TMEM53 has its expression controlled by AHR; ELK1; ESR1; PAX2; SP1.